Organism: Homo sapiens
Source: Harmonizome dataset GeneRIF Biological Term Annotations
Set type: biological term
Association: gene-biological term associations from literature-supported statements describing functions of genes
Measurement: association by literature curation

Genes (10):
- ALDH1A1 (aldehyde dehydrogenase 1 family member A1)
- ANGPT2 (angiopoietin 2)
- AR (androgen receptor)
- ERG (ETS transcription factor ERG)
- ESR1 (estrogen receptor 1)
- ESR2 (estrogen receptor 2)
- NFKB1 (nuclear factor kappa B subunit 1)
- NRG1 (neuregulin 1)
- TFF3 (trefoil factor 3)
- VEGFA (vascular endothelial growth factor A)

Gene list: hormonenaive
